Organism: Homo sapiens
Source: Rat Genome Database disease ontology annotations
Evidence codes: EXP inferred from experiment; IAGP association of genotype and phenotype; ISS sequence or structural similarity

Genes annotated directly (1):
- UNC13D (unc-13 homolog D): EXP from CTD; IAGP from ClinVar; IAGP from OMIM; 31 more | susceptibility, IAGP PMID:14622600

Disease: familial hemophagocytic lymphohistiocytosis 3
A hemophagocytic lymphohistiocytosis that has material basis in a mutation of the UNC13D gene on chromosome 17q25.1.
Identifier: DOID:0110923
Synonyms: FHL3; HLH3; HPLH3; UNC13D-RELATED CONDITION
Parent terms: is a autosomal recessive disease; is a Familial Hemophagocytic Lymphohistiocytoses
